Organism: Homo sapiens
Source: miEAA, GO Annotations indirect mature

microRNAs (45):
hsa-let-7b-5p, hsa-miR-1-3p, hsa-miR-101-3p, hsa-miR-101-5p, hsa-miR-105-5p, hsa-miR-1234-3p, hsa-miR-124-3p, hsa-miR-1247-5p, hsa-miR-1323, hsa-miR-136-5p, hsa-miR-138-5p, hsa-miR-140-5p, hsa-miR-145-5p, hsa-miR-181a-5p, hsa-miR-199a-5p, hsa-miR-206, hsa-miR-21-5p, hsa-miR-2467-3p, hsa-miR-3194-3p, hsa-miR-329-3p, hsa-miR-335-5p, hsa-miR-338-5p, hsa-miR-362-3p, hsa-miR-3714, hsa-miR-3910,
hsa-miR-4691-5p, hsa-miR-4721, hsa-miR-4793-5p, hsa-miR-492, hsa-miR-495-3p, hsa-miR-506-3p, hsa-miR-5088-5p, hsa-miR-515-5p, hsa-miR-5196-3p, hsa-miR-519e-5p, hsa-miR-524-5p, hsa-miR-548o-3p, hsa-miR-5691, hsa-miR-592, hsa-miR-6735-3p, hsa-miR-6792-3p, hsa-miR-6805-3p, hsa-miR-6884-3p, hsa-miR-7107-5p, hsa-miR-8485

microRNA set: Sertoli cell differentiation (GO:0060008)
